Regulon: HB34 binding targets (part 2 of 3)
Species: Arabidopsis thaliana
Database: Plant Cistrome DAP-seq (O'Malley et al. 2016)
Family: ZFHD
Product: homeobox protein 34
GEO sample: GSM1925744
Assay: DAP-seq on PCR-amplified, unmethylated leaf genomic DNA
Peaks: 23553
Target rule: peak summit from 1,000 bp upstream to 200 bp downstream of the gene start

Genes with a peak near their start, continued:
AT3G07450, AT3G07510, AT3G07600, AT3G07660, AT3G07670, AT3G07760, AT3G07810, AT3G07820, AT3G07910, AT3G07950, AT3G08020, AT3G08030, AT3G08490, AT3G08530, AT3G08762, AT3G08943, AT3G08947, AT3G09060, AT3G09160, AT3G09250, AT3G09320, AT3G09510, AT3G09760, AT3G09830, AT3G09950,
AT3G09960, AT3G09975, AT3G09990, AT3G10040, AT3G10060, AT3G10180, AT3G10185, AT3G10190, AT3G10240, AT3G10260, AT3G10290, AT3G10300, AT3G10320, AT3G10330, AT3G10510, AT3G10580, AT3G10595, AT3G10610, AT3G10720, AT3G10760, AT3G10770, AT3G10780, AT3G10815, AT3G10820, AT3G10900,
AT3G10910, AT3G10912, AT3G10970, AT3G10974, AT3G10980, AT3G11100, AT3G11110, AT3G11130, AT3G11290, AT3G11300, AT3G11310, AT3G11350, AT3G11385, AT3G11405, AT3G11530, AT3G11590, AT3G11591, AT3G11680, AT3G11770, AT3G11780, AT3G11800, AT3G11830, AT3G11860, AT3G11930, AT3G12000,
AT3G12010, AT3G12012, AT3G12020, AT3G12460, AT3G12510, AT3G12730, AT3G12775, AT3G12830, AT3G12850, AT3G12915, AT3G13010, AT3G13040, AT3G13140, AT3G13227, AT3G13240, AT3G13310, AT3G13335, AT3G13340, AT3G13370, AT3G13435, AT3G13480, AT3G13510, AT3G13560, AT3G13594, AT3G13650,
AT3G13660, AT3G13670, AT3G13690, AT3G13760, AT3G13780, AT3G13898, AT3G13900, AT3G13950, AT3G13980, AT3G14067, AT3G14140, AT3G14185, AT3G14190, AT3G14205, AT3G14220, AT3G14240, AT3G14260, AT3G14280, AT3G14820, AT3G14860, AT3G14870, AT3G14920, AT3G14960, AT3G15070, AT3G15080,
AT3G15115, AT3G15200, AT3G15220, AT3G15240, AT3G15250, AT3G15260, AT3G15350, AT3G15380, AT3G15470, AT3G15480, AT3G15530, AT3G15536, AT3G15570, AT3G15605, AT3G15630, AT3G15640, AT3G15670, AT3G15700, AT3G15710, AT3G15810, AT3G15940, AT3G15960, AT3G16020, AT3G16060, AT3G16080,
AT3G16117, AT3G16120, AT3G16160, AT3G16210, AT3G16330, AT3G16432, AT3G16555, AT3G16650, AT3G16660, AT3G16680, AT3G16700, AT3G16710, AT3G16780, AT3G16840, AT3G16850, AT3G16851, AT3G16880, AT3G16940, AT3G17140, AT3G17150, AT3G17155, AT3G17160, AT3G17225, AT3G17250, AT3G17265,
AT3G17350, AT3G17400, AT3G17430, AT3G17550, AT3G17560, AT3G17670, AT3G17710, AT3G17800, AT3G17830, AT3G17920, AT3G17940, AT3G17950, AT3G18050, AT3G18060, AT3G18230, AT3G18235, AT3G18240, AT3G18250, AT3G18330, AT3G18340, AT3G18360, AT3G18362, AT3G18420, AT3G18430, AT3G18460,
AT3G18700, AT3G18815, AT3G18950, AT3G18952, AT3G19010, AT3G19030, AT3G19035, AT3G19070, AT3G19200, AT3G19300, AT3G19310, AT3G19370, AT3G19430, AT3G19440, AT3G19540, AT3G19690, AT3G19895, AT3G20015, AT3G20030, AT3G20150, AT3G20160, AT3G20180, AT3G20300, AT3G20350, AT3G20380,
AT3G20490, AT3G20557, AT3G20590, AT3G20610, AT3G20620, AT3G20760, AT3G20800, AT3G20820, AT3G20850, AT3G20885, AT3G20900, AT3G20920, AT3G20930, AT3G21000, AT3G21140, AT3G21215, AT3G21300, AT3G21310, AT3G21330, AT3G21360, AT3G21450, AT3G21460, AT3G21620, AT3G21690, AT3G21770,
AT3G21810, AT3G21940, AT3G22010, AT3G22022, AT3G22030, AT3G22057, AT3G22072, AT3G22100, AT3G22104, AT3G22160, AT3G22180, AT3G22220, AT3G22270, AT3G22410, AT3G22421, AT3G22436, AT3G22570, AT3G22710, AT3G22730, AT3G22800, AT3G22810, AT3G22850, AT3G22910, AT3G22968, AT3G22970,
AT3G23060, AT3G23160, AT3G23171, AT3G23175, AT3G23180, AT3G23200, AT3G23255, AT3G23270, AT3G23310, AT3G23350, AT3G23450, AT3G23633, AT3G23650, AT3G23690, AT3G23750, AT3G23760, AT3G23770, AT3G23840, AT3G23850, AT3G23910, AT3G23930, AT3G23940, AT3G23950, AT3G23970, AT3G24020,
AT3G24040, AT3G24060, AT3G24068, AT3G24070, AT3G24120, AT3G24180, AT3G24250, AT3G24255, AT3G24260, AT3G24420, AT3G24450, AT3G24460, AT3G24465, AT3G24513, AT3G24517, AT3G24518, AT3G24530, AT3G24542, AT3G24610, AT3G24612, AT3G24614, AT3G24615, AT3G24640, AT3G24670, AT3G24690,
AT3G24740, AT3G24790, AT3G24840, AT3G24850, AT3G25080, AT3G25120, AT3G25130, AT3G25150, AT3G25160, AT3G25210, AT3G25270, AT3G25280, AT3G25290, AT3G25400, AT3G25410, AT3G25570, AT3G25572, AT3G25573, AT3G25590, AT3G25610, AT3G25660, AT3G25700, AT3G25716, AT3G25750, AT3G25790,
AT3G25805, AT3G25855, AT3G25910, AT3G25930, AT3G25940, AT3G25970, AT3G26000, AT3G26050, AT3G26100, AT3G26130, AT3G26235, AT3G26340, AT3G26380, AT3G26510, AT3G26511, AT3G26590, AT3G26610, AT3G26700, AT3G26720, AT3G26747, AT3G26750, AT3G26770, AT3G26800, AT3G26860, AT3G26910,
AT3G26920, AT3G26935, AT3G26950, AT3G27025, AT3G27050, AT3G27110, AT3G27140, AT3G27180, AT3G27200, AT3G27240, AT3G27250, AT3G27290, AT3G27390, AT3G27400, AT3G27410, AT3G27415, AT3G27416, AT3G27420, AT3G27470, AT3G27473, AT3G27480, AT3G27510, AT3G27520, AT3G27570, AT3G27590,
AT3G27610, AT3G27630, AT3G27640, AT3G27770, AT3G27825, AT3G27831, AT3G27870, AT3G27884, AT3G27900, AT3G27906, AT3G27999, AT3G28200, AT3G28243, AT3G28270, AT3G28321, AT3G28440, AT3G28570, AT3G28580, AT3G28610, AT3G28630, AT3G28640, AT3G28650, AT3G28660, AT3G28670, AT3G28690,
AT3G28700, AT3G28770, AT3G28780, AT3G28830, AT3G28870, AT3G28900, AT3G28940, AT3G28956, AT3G28958, AT3G28990, AT3G29000, AT3G29010, AT3G29050, AT3G29140, AT3G29152, AT3G29180, AT3G29260, AT3G29340, AT3G29410, AT3G29630, AT3G29680, AT3G29720, AT3G29740, AT3G29760, AT3G29791,
AT3G29800, AT3G29970, AT3G30200, AT3G30247, AT3G30320, AT3G30345, AT3G30370, AT3G30380, AT3G30390, AT3G30430, AT3G30460, AT3G30580, AT3G30768, AT3G30769, AT3G30770, AT3G30820, AT3G30840, AT3G30845, AT3G31068, AT3G31430, AT3G32040, AT3G32050, AT3G32052, AT3G32904, AT3G32980,
AT3G36659, AT3G41761, AT3G42180, AT3G42550, AT3G42628, AT3G42630, AT3G42780, AT3G42800, AT3G42970, AT3G43120, AT3G43180, AT3G43240, AT3G43410, AT3G43431, AT3G43520, AT3G43590, AT3G43660, AT3G43670, AT3G43750, AT3G43890, AT3G43910, AT3G43980, AT3G44020, AT3G44080, AT3G44090,
AT3G44120, AT3G44140, AT3G44150, AT3G44171, AT3G44190, AT3G44235, AT3G44326, AT3G44370, AT3G44380, AT3G44430, AT3G44570, AT3G44590, AT3G44700, AT3G44710, AT3G44713, AT3G44755, AT3G44780, AT3G44810, AT3G44820, AT3G44870, AT3G44935, AT3G44940, AT3G45080, AT3G45090, AT3G45243,
AT3G45245, AT3G45252, AT3G45275, AT3G45410, AT3G45440, AT3G45480, AT3G45500, AT3G45530, AT3G45540, AT3G45555, AT3G45630, AT3G45638, AT3G45690, AT3G45710, AT3G45740, AT3G45840, AT3G45850, AT3G45935, AT3G45940, AT3G45950, AT3G45955, AT3G45990, AT3G46020, AT3G46080, AT3G46110,
AT3G46210, AT3G46220, AT3G46270, AT3G46280, AT3G46370, AT3G46390, AT3G46400, AT3G46470, AT3G46570, AT3G46666, AT3G46668, AT3G46770, AT3G46810, AT3G46840, AT3G46850, AT3G46890, AT3G46990, AT3G47000, AT3G47030, AT3G47040, AT3G47110, AT3G47160, AT3G47170, AT3G47180, AT3G47295,
AT3G47342, AT3G47347, AT3G47348, AT3G47480, AT3G47490, AT3G47530, AT3G47580, AT3G47680, AT3G47910, AT3G47920, AT3G48020, AT3G48060, AT3G48070, AT3G48180, AT3G48205, AT3G48210, AT3G48450, AT3G48460, AT3G48490, AT3G48510, AT3G48540, AT3G48760, AT3G48830, AT3G48860, AT3G48940,
AT3G48950, AT3G49000, AT3G49040, AT3G49050, AT3G49130, AT3G49200, AT3G49210, AT3G49220, AT3G49270, AT3G49300, AT3G49305, AT3G49307, AT3G49320, AT3G49330, AT3G49350, AT3G49490, AT3G49520, AT3G49550, AT3G49610, AT3G49744, AT3G49810, AT3G49820, AT3G49960, AT3G50020, AT3G50030,
AT3G50040, AT3G50050, AT3G50120, AT3G50123, AT3G50140, AT3G50150, AT3G50160, AT3G50190, AT3G50210, AT3G50230, AT3G50320, AT3G50337, AT3G50340, AT3G50550, AT3G50560, AT3G50620, AT3G50640, AT3G50665, AT3G50730, AT3G50780, AT3G50810, AT3G50900, AT3G51057, AT3G51070, AT3G51100,
AT3G51130, AT3G51135, AT3G51150, AT3G51171, AT3G51200, AT3G51230, AT3G51290, AT3G51390, AT3G51400, AT3G51410, AT3G51440, AT3G51660, AT3G51690, AT3G51750, AT3G51930, AT3G51950, AT3G52260, AT3G52330, AT3G52390, AT3G52460, AT3G52490, AT3G52550, AT3G52561, AT3G52605, AT3G52640,
AT3G52660, AT3G52700, AT3G52790, AT3G52800, AT3G52920, AT3G52990, AT3G53070, AT3G53100, AT3G53170, AT3G53190, AT3G53235, AT3G53294, AT3G53342, AT3G53360, AT3G53400, AT3G53402, AT3G53490, AT3G53550, AT3G53600, AT3G53668, AT3G53670, AT3G53730, AT3G53810, AT3G53820, AT3G53830,
AT3G53930, AT3G53950, AT3G54000, AT3G54040, AT3G54070, AT3G54080, AT3G54100, AT3G54130, AT3G54150, AT3G54160, AT3G54240, AT3G54310, AT3G54400, AT3G54410, AT3G54570, AT3G54625, AT3G54740, AT3G54760, AT3G54780, AT3G54802, AT3G54925, AT3G54930, AT3G55170, AT3G55180, AT3G55230,
AT3G55390, AT3G55420, AT3G55430, AT3G55550, AT3G55570, AT3G55573, AT3G55580, AT3G55590, AT3G55600, AT3G55665, AT3G55672, AT3G55720, AT3G55760, AT3G55860, AT3G55870, AT3G56230, AT3G56260, AT3G56270, AT3G56290, AT3G56300, AT3G56310, AT3G56330, AT3G56340, AT3G56390, AT3G56408,
AT3G56520, AT3G56540, AT3G56570, AT3G56600, AT3G56610, AT3G56810, AT3G56880, AT3G56900, AT3G56930, AT3G57030, AT3G57200, AT3G57210, AT3G57220, AT3G57280, AT3G57380, AT3G57400, AT3G57420, AT3G57450, AT3G57470, AT3G57480, AT3G57540, AT3G57620, AT3G57890, AT3G57970, AT3G57990,
AT3G58000, AT3G58030, AT3G58130, AT3G58193, AT3G58200, AT3G58250, AT3G58270, AT3G58320, AT3G58330, AT3G58510, AT3G58560, AT3G58580, AT3G58630, AT3G58730, AT3G58880, AT3G58890, AT3G59020, AT3G59070, AT3G59080, AT3G59130, AT3G59170, AT3G59180, AT3G59200, AT3G59240, AT3G59370,
AT3G59470, AT3G59480, AT3G59580, AT3G59660, AT3G59670, AT3G59680, AT3G59710, AT3G59730, AT3G59765, AT3G59800, AT3G59830, AT3G59870, AT3G59930, AT3G59940, AT3G60150, AT3G60200, AT3G60260, AT3G60320, AT3G60440, AT3G60580, AT3G60660, AT3G60670, AT3G60680, AT3G60690, AT3G60700,
AT3G60750, AT3G60770, AT3G60780, AT3G60800, AT3G60810, AT3G60850, AT3G60897, AT3G60910, AT3G60961, AT3G60990, AT3G61170, AT3G61180, AT3G61240, AT3G61260, AT3G61270, AT3G61300, AT3G61410, AT3G61480, AT3G61500, AT3G61560, AT3G61610, AT3G61660, AT3G61678, AT3G61763, AT3G61770,
AT3G61930, AT3G61960, AT3G62010, AT3G62050, AT3G62070, AT3G62097, AT3G62110, AT3G62120, AT3G62220, AT3G62260, AT3G62330, AT3G62336, AT3G62350, AT3G62400, AT3G62499, AT3G62560, AT3G62570, AT3G62630, AT3G62710, AT3G62735, AT3G62790, AT3G62940, AT3G62950, AT3G62988, AT3G62990,
AT3G63090, AT3G63210, AT3G63380, AT3G63390, AT3G63400, AT3G66654, AT4G00070, AT4G00124, AT4G00290, AT4G00300, AT4G00315, AT4G00350, AT4G00390, AT4G00600, AT4G00610, AT4G00700, AT4G00755, AT4G00872, AT4G00880, AT4G00890, AT4G00905, AT4G00920, AT4G00980, AT4G00985, AT4G01020,
AT4G01090, AT4G01110, AT4G01130, AT4G01170, AT4G01180, AT4G01245, AT4G01270, AT4G01280, AT4G01330, AT4G01355, AT4G01400, AT4G01410, AT4G01595, AT4G01600, AT4G01650, AT4G01670, AT4G01671, AT4G01703, AT4G01780, AT4G01890, AT4G01910, AT4G01915, AT4G01920, AT4G01925, AT4G01930,
AT4G01935, AT4G01960, AT4G01985, AT4G02000, AT4G02030, AT4G02100, AT4G02120, AT4G02160, AT4G02170, AT4G02190, AT4G02300, AT4G02310, AT4G02320, AT4G02340, AT4G02370, AT4G02410, AT4G02480, AT4G02485, AT4G02540, AT4G02550, AT4G02660, AT4G02690, AT4G02715, AT4G02720, AT4G02733,
AT4G02750, AT4G02800, AT4G02840, AT4G03090, AT4G03115, AT4G03120, AT4G03200, AT4G03220, AT4G03340, AT4G03566, AT4G03728, AT4G03740, AT4G03811, AT4G03827, AT4G03940, AT4G03950, AT4G04077, AT4G04180, AT4G04404, AT4G04460, AT4G04580, AT4G04730, AT4G04745, AT4G04760, AT4G04790,
AT4G04880, AT4G04940, AT4G04960, AT4G04985, AT4G05018, AT4G05140, AT4G05150, AT4G05160, AT4G05265, AT4G05553, AT4G05630, AT4G06599, AT4G06639, AT4G06676, AT4G07515, AT4G07524, AT4G07950, AT4G07965, AT4G08028, AT4G08151, AT4G08190, AT4G08260, AT4G08263, AT4G08267, AT4G08345,
AT4G08360, AT4G08380, AT4G08395, AT4G08400, AT4G08455, AT4G08485, AT4G08550, AT4G08555, AT4G08580, AT4G08790, AT4G08850, AT4G08867, AT4G08868, AT4G08874, AT4G08875, AT4G08949, AT4G08960, AT4G09060, AT4G09070, AT4G09170, AT4G09340, AT4G09420, AT4G09560, AT4G09630, AT4G09690,
AT4G09810, AT4G09830, AT4G09930, AT4G10030, AT4G10170, AT4G10190, AT4G10200, AT4G10220, AT4G10230, AT4G10280, AT4G10320, AT4G10330, AT4G10450, AT4G10470, AT4G10490, AT4G10510, AT4G10520, AT4G10530, AT4G10540, AT4G10603, AT4G10620, AT4G10730, AT4G10780, AT4G10790, AT4G10800,
AT4G10810, AT4G10820, AT4G10845, AT4G10870, AT4G10890, AT4G10895, AT4G10955, AT4G10970, AT4G11000, AT4G11020, AT4G11030, AT4G11100, AT4G11175, AT4G11211, AT4G11290, AT4G11400, AT4G11430, AT4G11630, AT4G11750, AT4G11770, AT4G11870, AT4G11900, AT4G11910, AT4G11930, AT4G11970,
AT4G12000, AT4G12005, AT4G12090, AT4G12140, AT4G12190, AT4G12220, AT4G12230, AT4G12360, AT4G12405, AT4G12410, AT4G12450, AT4G12530, AT4G12540, AT4G12545, AT4G12617, AT4G12820, AT4G12830, AT4G12840, AT4G12850, AT4G12890, AT4G12950, AT4G13040, AT4G13060, AT4G13100, AT4G13130,
AT4G13190, AT4G13220, AT4G13230, AT4G13360, AT4G13370, AT4G13400, AT4G13450, AT4G13550, AT4G13580, AT4G13600, AT4G13690, AT4G13710, AT4G13720, AT4G13730, AT4G13760, AT4G13840, AT4G13955, AT4G13968, AT4G13990, AT4G14000, AT4G14020, AT4G14103, AT4G14145, AT4G14226, AT4G14230,
AT4G14290, AT4G14300, AT4G14305, AT4G14320, AT4G14330, AT4G14350, AT4G14620, AT4G14622, AT4G14720, AT4G14730, AT4G14746, AT4G14780, AT4G14930, AT4G14980, AT4G14990, AT4G15040, AT4G15050, AT4G15061, AT4G15160, AT4G15165, AT4G15242, AT4G15270, AT4G15390, AT4G15450, AT4G15460,
AT4G15470, AT4G15610, AT4G15620, AT4G15710, AT4G15730, AT4G15750, AT4G15790, AT4G15955, AT4G15960, AT4G15980, AT4G16070, AT4G16146, AT4G16150, AT4G16155, AT4G16165, AT4G16195, AT4G16220, AT4G16240, AT4G16430, AT4G16444, AT4G16470, AT4G16500, AT4G16510, AT4G16550, AT4G16560,
AT4G16610, AT4G16630, AT4G16650, AT4G16670, AT4G16680, AT4G16695, AT4G16745, AT4G16750, AT4G16765, AT4G16770, AT4G16807, AT4G16830, AT4G16850, AT4G16930, AT4G17000, AT4G17080, AT4G17100, AT4G17140, AT4G17210, AT4G17260, AT4G17270, AT4G17280, AT4G17430, AT4G17440, AT4G17453,
AT4G17483, AT4G17486, AT4G17580, AT4G17585, AT4G17610, AT4G17612, AT4G17670, AT4G17690, AT4G17700, AT4G17713, AT4G17718, AT4G17720, AT4G17765, AT4G17790, AT4G17830, AT4G17860, AT4G18060, AT4G18070, AT4G18110, AT4G18150, AT4G18180, AT4G18260, AT4G18300, AT4G18330, AT4G18335,
AT4G18340, AT4G18372, AT4G18395, AT4G18422, AT4G18425, AT4G18440, AT4G18540, AT4G18570, AT4G18580, AT4G18590, AT4G18596, AT4G18670, AT4G18840, AT4G18850, AT4G18860, AT4G18905, AT4G18930, AT4G18940, AT4G18975, AT4G19010, AT4G19180, AT4G19220, AT4G19360, AT4G19450, AT4G19500,
AT4G19530, AT4G19645, AT4G19670, AT4G19750, AT4G19770, AT4G19860, AT4G19920, AT4G19925, AT4G19940, AT4G19970, AT4G19980, AT4G20000, AT4G20080, AT4G20150, AT4G20160, AT4G20200, AT4G20210, AT4G20220, AT4G20320, AT4G20450, AT4G20820, AT4G20830, AT4G20880, AT4G20920, AT4G20970,
AT4G21060, AT4G21215, AT4G21260, AT4G21366, AT4G21445, AT4G21500, AT4G21700, AT4G21895, AT4G21910, AT4G21926, AT4G22000, AT4G22050, AT4G22110, AT4G22160, AT4G22214, AT4G22230, AT4G22250, AT4G22290, AT4G22320, AT4G22390, AT4G22400, AT4G22470, AT4G22485, AT4G22580, AT4G22610,
AT4G22630, AT4G22660, AT4G22666, AT4G22720, AT4G22730, AT4G22750, AT4G22760, AT4G22820, AT4G22870, AT4G22900, AT4G22940, AT4G23000, AT4G23030, AT4G23205, AT4G23350, AT4G23390, AT4G23432, AT4G23490, AT4G23520, AT4G23590, AT4G23670, AT4G23680, AT4G23720, AT4G23730, AT4G23740,
AT4G23760, AT4G23780, AT4G23840, AT4G23860, AT4G23870, AT4G23895, AT4G23910, AT4G23970, AT4G24026, AT4G24060, AT4G24100, AT4G24200, AT4G24275, AT4G24290, AT4G24330, AT4G24340, AT4G24480, AT4G24590, AT4G24760, AT4G24805, AT4G24840, AT4G25030, AT4G25070, AT4G25160, AT4G25210,
AT4G25320, AT4G25386, AT4G25390, AT4G25433, AT4G25585, AT4G25600, AT4G25670, AT4G25672, AT4G25680, AT4G25770, AT4G25780, AT4G25790, AT4G25830, AT4G25845, AT4G26055, AT4G26060, AT4G26120, AT4G26180, AT4G26190, AT4G26288, AT4G26310, AT4G26340, AT4G26370, AT4G26375, AT4G26380,
AT4G26385, AT4G26390, AT4G26483, AT4G26485, AT4G26540, AT4G26600, AT4G26630, AT4G26660, AT4G26790, AT4G26810, AT4G26910, AT4G26940, AT4G27270, AT4G27280, AT4G27415, AT4G27450, AT4G27480, AT4G27595, AT4G27620, AT4G27652, AT4G27654, AT4G27680, AT4G27740, AT4G27840, AT4G27870,
AT4G27900, AT4G27930, AT4G28010, AT4G28030, AT4G28290, AT4G28330, AT4G28360, AT4G28397, AT4G28410, AT4G28550, AT4G28650, AT4G28670, AT4G28770, AT4G28775, AT4G28780, AT4G28920, AT4G28930, AT4G29020, AT4G29033, AT4G29035, AT4G29103, AT4G29250, AT4G29260, AT4G29310, AT4G29440,
AT4G29570, AT4G29580, AT4G29590, AT4G29600, AT4G29620, AT4G29630, AT4G29640, AT4G29650, AT4G29654, AT4G29700, AT4G29750, AT4G29760, AT4G29770, AT4G29790, AT4G29950, AT4G30000, AT4G30010, AT4G30030, AT4G30060, AT4G30090, AT4G30150, AT4G30170, AT4G30230, AT4G30350, AT4G30400,
AT4G30410, AT4G30450, AT4G30470, AT4G30490, AT4G30540, AT4G30662, AT4G30910, AT4G30990, AT4G31020, AT4G31140, AT4G31170, AT4G31320, AT4G31340, AT4G31408, AT4G31410, AT4G31420, AT4G31430, AT4G31470, AT4G31480, AT4G31510, AT4G31630, AT4G31740, AT4G31790, AT4G31805, AT4G31810,
AT4G31875, AT4G31930, AT4G32020, AT4G32100, AT4G32130, AT4G32190, AT4G32230, AT4G32240, AT4G32272, AT4G32285, AT4G32330, AT4G32370, AT4G32375, AT4G32378, AT4G32380, AT4G32390, AT4G32470, AT4G32480, AT4G32605, AT4G32610, AT4G32620, AT4G32640, AT4G32750, AT4G32760, AT4G32780,
AT4G32820, AT4G32860, AT4G32870, AT4G32920, AT4G32950, AT4G33070, AT4G33080, AT4G33110, AT4G33120, AT4G33150, AT4G33170, AT4G33310, AT4G33560, AT4G33565, AT4G33620, AT4G33640, AT4G33700, AT4G33710, AT4G33720, AT4G33740, AT4G33800, AT4G33905, AT4G34380, AT4G34412, AT4G34415,
AT4G34419, AT4G34500, AT4G34560, AT4G34588, AT4G34600, AT4G34770, AT4G34780, AT4G34800, AT4G34920, AT4G34930, AT4G34975, AT4G35030, AT4G35070, AT4G35380, AT4G35410, AT4G35850, AT4G35870, AT4G35985, AT4G35987, AT4G36000, AT4G36032, AT4G36105, AT4G36430, AT4G36510, AT4G36550,
AT4G36580, AT4G36590, AT4G36640, AT4G36750, AT4G36770, AT4G36790, AT4G36820, AT4G36850, AT4G36860, AT4G36945, AT4G36960, AT4G36970, AT4G37020, AT4G37022, AT4G37030, AT4G37080, AT4G37210, AT4G37220, AT4G37225, AT4G37235, AT4G37409, AT4G37420, AT4G37432, AT4G37440, AT4G37520,
AT4G37530, AT4G37660, AT4G37690, AT4G37710, AT4G37820, AT4G37880, AT4G37950, AT4G38050, AT4G38052, AT4G38200, AT4G38380, AT4G38690, AT4G38860, AT4G38870, AT4G39020, AT4G39040, AT4G39050, AT4G39190, AT4G39195, AT4G39345, AT4G39360, AT4G39361, AT4G39363, AT4G39364, AT4G39366,
AT4G39404, AT4G39530, AT4G39672, AT4G39700, AT4G39720, AT4G39820, AT4G39830, AT4G39840, AT4G39860, AT4G39900, AT4G39955, AT4G40011, AT4G40042, AT4G40050, AT4G40085, AT59, AT5G01070, AT5G01090, AT5G01110, AT5G01120, AT5G01200, AT5G01215, AT5G01230, AT5G01250, AT5G01260,
AT5G01300, AT5G01320, AT5G01365, AT5G01380, AT5G01430, AT5G01440, AT5G01542, AT5G01710, AT5G01712, AT5G01790, AT5G01800, AT5G01860, AT5G01870, AT5G01881, AT5G02025, AT5G02070, AT5G02230, AT5G02240, AT5G02420, AT5G02480, AT5G02540, AT5G02550, AT5G02570, AT5G02580, AT5G02590,
AT5G02640, AT5G02830, AT5G02890, AT5G02990, AT5G03050, AT5G03060, AT5G03110, AT5G03220, AT5G03230, AT5G03250, AT5G03330, AT5G03390, AT5G03400, AT5G03406, AT5G03445, AT5G03450, AT5G03452, AT5G03500, AT5G03510, AT5G03620, AT5G03700, AT5G03705, AT5G03837, AT5G03850, AT5G03920,
AT5G03930, AT5G03980, AT5G04020, AT5G04160, AT5G04170, AT5G04347, AT5G04386, AT5G04390, AT5G04440, AT5G04460, AT5G04480, AT5G04500, AT5G04550, AT5G04680, AT5G04730, AT5G04830, AT5G04840, AT5G04860, AT5G04970, AT5G05030, AT5G05050, AT5G05090, AT5G05113, AT5G05120, AT5G05180,
AT5G05280, AT5G05282, AT5G05350, AT5G05400, AT5G05450, AT5G05640, AT5G05820, AT5G05840, AT5G05890, AT5G05910, AT5G05960, AT5G06050, AT5G06180, AT5G06280, AT5G06330, AT5G06480, AT5G06490, AT5G06520, AT5G06610, AT5G06670, AT5G06685, AT5G06700, AT5G06730, AT5G06770, AT5G06800,
AT5G06830, AT5G06970, AT5G06980, AT5G07030, AT5G07152, AT5G07170, AT5G07225, AT5G07230, AT5G07322, AT5G07330, AT5G07360, AT5G07400, AT5G07420, AT5G07571, AT5G07710, AT5G07820, AT5G07860, AT5G07870, AT5G07950, AT5G07960, AT5G08010, AT5G08050, AT5G08200, AT5G08310, AT5G08320,
AT5G08360, AT5G08415, AT5G08440, AT5G08505, AT5G08510, AT5G08650, AT5G08660, AT5G09210, AT5G09490, AT5G09670, AT5G09672, AT5G09755, AT5G09760, AT5G09940, AT5G09975, AT5G10020, AT5G10050, AT5G10130, AT5G10150, AT5G10190, AT5G10200, AT5G10210, AT5G10290, AT5G10400, AT5G10410,
AT5G10420, AT5G10525, AT5G10560, AT5G10580, AT5G10620, AT5G10750, AT5G10770, AT5G10800, AT5G10946, AT5G10980, AT5G10990, AT5G11000, AT5G11020, AT5G11090, AT5G11220, AT5G11230, AT5G11310, AT5G11412, AT5G11420, AT5G11460, AT5G11470, AT5G11560, AT5G11600, AT5G11610, AT5G11650,
AT5G11660, AT5G11700, AT5G11770, AT5G11780, AT5G11870, AT5G11910, AT5G11940, AT5G11960, AT5G11980, AT5G12043, AT5G12050, AT5G12060, AT5G12070, AT5G12100, AT5G12220, AT5G12236, AT5G12323, AT5G12350, AT5G12880, AT5G12890, AT5G12900, AT5G12920, AT5G12950, AT5G13140, AT5G13181,
AT5G13200, AT5G13310, AT5G13340, AT5G13350, AT5G13500, AT5G13590, AT5G13600, AT5G13660, AT5G13720, AT5G13825, AT5G13830, AT5G13890, AT5G13917, AT5G14020, AT5G14030, AT5G14035, AT5G14120, AT5G14130, AT5G14230, AT5G14290, AT5G14360, AT5G14370, AT5G14390, AT5G14470, AT5G14480,
AT5G14560, AT5G14580, AT5G14610, AT5G14700, AT5G14790, AT5G14980, AT5G15010, AT5G15050, AT5G15120, AT5G15180, AT5G15220, AT5G15260, AT5G15265, AT5G15300, AT5G15500, AT5G15510, AT5G15570, AT5G15610, AT5G15670, AT5G15680, AT5G15740, AT5G15790, AT5G15853, AT5G15910, AT5G15948,
AT5G15950, AT5G16040, AT5G16070, AT5G16160, AT5G16170, AT5G16210, AT5G16220, AT5G16230, AT5G16300, AT5G16340, AT5G16360, AT5G16500, AT5G16590, AT5G16680, AT5G16700, AT5G16740, AT5G16920, AT5G17010, AT5G17080, AT5G17130, AT5G17140, AT5G17190, AT5G17200, AT5G17210, AT5G17233,
AT5G17270, AT5G17350, AT5G17360, AT5G17440, AT5G17540, AT5G17580, AT5G17700, AT5G17720, AT5G17750, AT5G17820, AT5G17830, AT5G17847, AT5G17850, AT5G17950, AT5G17970, AT5G18065, AT5G18090, AT5G18130, AT5G18150, AT5G18160, AT5G18260, AT5G18320, AT5G18360, AT5G18370, AT5G18400,
AT5G18403, AT5G18404, AT5G18407, AT5G18420, AT5G18490, AT5G18500, AT5G18510, AT5G18550, AT5G18600, AT5G18610, AT5G18710, AT5G18980, AT5G19030, AT5G19050, AT5G19090, AT5G19110, AT5G19120, AT5G19240, AT5G19485, AT5G19540, AT5G19580, AT5G19590, AT5G19710, AT5G19729, AT5G19810,
AT5G19890, AT5G19900, AT5G19950, AT5G19960, AT5G20030, AT5G20050, AT5G20200, AT5G20225, AT5G20260, AT5G20550, AT5G20560, AT5G20810, AT5G20820, AT5G20840, AT5G20856, AT5G20858, AT5G20870, AT5G20885, AT5G20950, AT5G20970, AT5G21030, AT5G21960, AT5G22040, AT5G22050, AT5G22070,
AT5G22080, AT5G22090, AT5G22310, AT5G22355, AT5G22400, AT5G22440, AT5G22450, AT5G22550, AT5G22555, AT5G22560, AT5G22700, AT5G22791, AT5G22840, AT5G22890, AT5G23100, AT5G23110, AT5G23212, AT5G23390, AT5G23400, AT5G23460, AT5G23535, AT5G23550, AT5G23680, AT5G23690, AT5G23700,
AT5G23750, AT5G23830, AT5G23900, AT5G23903, AT5G23920, AT5G23930, AT5G23989, AT5G24000, AT5G24010, AT5G24050, AT5G24070, AT5G24130, AT5G24180, AT5G24210, AT5G24230, AT5G24320, AT5G24370, AT5G24390, AT5G24430, AT5G24460, AT5G24480, AT5G24490, AT5G24500, AT5G24600, AT5G24610,
AT5G24790, AT5G24810, AT5G24820, AT5G24830, AT5G24870, AT5G24880, AT5G24890, AT5G25000, AT5G25010, AT5G25030, AT5G25040, AT5G25050, AT5G25100, AT5G25170, AT5G25270, AT5G25280, AT5G25360, AT5G25400, AT5G25430, AT5G25530, AT5G25550, AT5G25590, AT5G25600, AT5G25820, AT5G25920,
AT5G25950, AT5G25960, AT5G25970, AT5G25990, AT5G26060, AT5G26070, AT5G26080, AT5G26090, AT5G26110, AT5G26114, AT5G26130, AT5G26150, AT5G26200, AT5G26320, AT5G26360, AT5G26617, AT5G26670, AT5G26700, AT5G26717, AT5G26720, AT5G26730, AT5G26740, AT5G26810, AT5G26830, AT5G26840,
AT5G26890, AT5G26912, AT5G26960, AT5G26970, AT5G27010, AT5G27020, AT5G27140, AT5G27220, AT5G27238, AT5G27330, AT5G27340, AT5G27440, AT5G27490, AT5G27510, AT5G27830, AT5G27860, AT5G27870, AT5G27930, AT5G27980, AT5G27990, AT5G28040, AT5G28050, AT5G28150, AT5G28180, AT5G28190,
AT5G28220, AT5G28288, AT5G28295, AT5G28300, AT5G28442, AT5G28465, AT5G28470, AT5G28491, AT5G28500, AT5G28560, AT5G28610, AT5G28690, AT5G28720, AT5G28820, AT5G28960, AT5G32440, AT5G32470, AT5G33280, AT5G33370, AT5G34780, AT5G34829, AT5G34869, AT5G34871, AT5G35170, AT5G35180,
AT5G35200, AT5G35430, AT5G35460, AT5G35510, AT5G35526, AT5G35530, AT5G35540, AT5G35580, AT5G35605, AT5G35610, AT5G35660, AT5G35680, AT5G35690, AT5G35695, AT5G35698, AT5G35732, AT5G35735, AT5G35970, AT5G35995, AT5G36000, AT5G36080, AT5G36130, AT5G36200, AT5G36240, AT5G36260,
AT5G36300, AT5G36980, AT5G37040, AT5G37070, AT5G37130, AT5G37140, AT5G37150, AT5G37160, AT5G37170, AT5G37250, AT5G37280, AT5G37290, AT5G37310, AT5G37360, AT5G37380, AT5G37430, AT5G37440, AT5G37470, AT5G37473, AT5G37475, AT5G37530, AT5G37540, AT5G37560, AT5G37590, AT5G37620,
AT5G37650, AT5G37690, AT5G37710, AT5G37740, AT5G37790, AT5G37890, AT5G37920, AT5G37950, AT5G37970, AT5G38005, AT5G38010, AT5G38080, AT5G38090, AT5G38200, AT5G38210, AT5G38270, AT5G38300, AT5G38310, AT5G38340, AT5G38350, AT5G38370, AT5G38378, AT5G38380, AT5G38440, AT5G38460,
AT5G38490, AT5G38500, AT5G38610, AT5G38620, AT5G38670, AT5G38690, AT5G38760, AT5G38790, AT5G38810, AT5G38840, AT5G38940, AT5G38960, AT5G38990, AT5G39000, AT5G39010, AT5G39080, AT5G39090, AT5G39200, AT5G39220, AT5G39230, AT5G39240, AT5G39250, AT5G39365, AT5G39370, AT5G39380,
AT5G39430, AT5G39450, AT5G39480, AT5G39520, AT5G39560, AT5G39570, AT5G39580, AT5G39581, AT5G39850, AT5G39960, AT5G39980, AT5G39990, AT5G40030, AT5G40040, AT5G40140, AT5G40150, AT5G40155, AT5G40190, AT5G40270, AT5G40275, AT5G40300, AT5G40316, AT5G40340, AT5G40348, AT5G40410,
AT5G40450, AT5G40460, AT5G40470, AT5G40590, AT5G40595, AT5G40600, AT5G40620, AT5G40640, AT5G40645, AT5G40660, AT5G40670, AT5G40680, AT5G40700, AT5G40710, AT5G40720, AT5G40790, AT5G40800, AT5G40880, AT5G41020, AT5G41030, AT5G41071, AT5G41120, AT5G41140, AT5G41170, AT5G41180,
AT5G41280, AT5G41290, AT5G41300, AT5G41320, AT5G41401, AT5G41420, AT5G41460, AT5G41490, AT5G41500, AT5G41580, AT5G41614, AT5G41620, AT5G41690, AT5G41720, AT5G41750, AT5G41761, AT5G41765, AT5G41770, AT5G41800, AT5G41810, AT5G41830, AT5G41870, AT5G41890, AT5G41970, AT5G41992,
AT5G42000, AT5G42010, AT5G42140, AT5G42146, AT5G42190, AT5G42210, AT5G42220, AT5G42223, AT5G42232, AT5G42235, AT5G42290, AT5G42310, AT5G42320, AT5G42325, AT5G42330, AT5G42350, AT5G42360, AT5G42420, AT5G42430, AT5G42440, AT5G42530, AT5G42567, AT5G42640, AT5G42660, AT5G42670,
AT5G42680, AT5G42690, AT5G42720, AT5G42765, AT5G42770, AT5G42840, AT5G42850, AT5G42895, AT5G42930, AT5G43020, AT5G43040, AT5G43150, AT5G43175, AT5G43190, AT5G43260, AT5G43401, AT5G43403, AT5G43420, AT5G43520, AT5G43535, AT5G43540, AT5G43560, AT5G43680, AT5G43690, AT5G43830,
AT5G43870, AT5G43920, AT5G43930, AT5G44005, AT5G44010, AT5G44020, AT5G44040, AT5G44050, AT5G44060, AT5G44080, AT5G44150, AT5G44250, AT5G44260, AT5G44265, AT5G44300, AT5G44345, AT5G44350, AT5G44360, AT5G44375, AT5G44380, AT5G44390, AT5G44410, AT5G44540, AT5G44572, AT5G44578,
AT5G44680, AT5G44690, AT5G44770, AT5G44820, AT5G44860, AT5G44900, AT5G44940, AT5G44973, AT5G45020, AT5G45095, AT5G45120, AT5G45170, AT5G45180, AT5G45210, AT5G45290, AT5G45350, AT5G45360, AT5G45428, AT5G45430, AT5G45470, AT5G45475, AT5G45500, AT5G45530, AT5G45560, AT5G45580
